Organism: Mus musculus
Source: Gene Ontology annotations
Aspect: biological process
Evidence codes: IMP mutant phenotype; ISO sequence orthology

Genes annotated directly (2):
- Lrp1 (low density lipoprotein receptor-related protein 1): involved in, IMP (occurs in brain microvascular endothelial cell; has input UniProtKB:P05067) PMID:26619118
- Ptafr (platelet-activating factor receptor): involved in, ISO

GO term: positive regulation of transcytosis
Any process that activates or increases the frequency, rate or extent of transcytosis.
Identifier: GO:1904300
Synonyms: up regulation of transcytosis; up-regulation of transcytosis; upregulation of transcytosis
Parent terms: is a positive regulation of cellular process; is a positive regulation of transport; is a positive regulation of multicellular organismal process; is a regulation of transcytosis
Regulates: positively regulates transcytosis
